FOXD4L6 (forkhead box D4 like 6)
Homo sapiens, ChEA3 tissue library, lung

Content: genes co-expressed with the factor in samples of this tissue

Co-expressed genes (300):
AK4P5, AC017104.4, MREGP1, RP4-597N16.1, RP1-101K10.4, RP11-216N14.5, VHLL, AP001331.1, HMGB3P10, ZNF285BP, LRIT3, OR2H5P, NODAL, PHB1P6, RP4-612B18.3, POU4F3, PHB1P5, RP5-967N21.2, SRRM5, AC090286.2, GS1-304P7.1, SPMIP10, RP11-197B12.1, RPS15AP36, MRPS15P1,
RP11-66N11.6, FOXD4L1, AP002530.2, ZKSCAN8P2, FDPSP8, DCAF4L1, ZNF519P4, AVPR1B, ASS1P2, GPR62, AC117947.1, MIOXP1, RP11-342M1.6, FAM24A, LYPLA1P1, OR7E160P, MTND1P28, USP17L27, USP17L28, USP17L29, USP17L30, GLUD1P9, OR2T6, SSX8P, TMEM183AP1,
OR5T3, RP11-382M14.1, PDHA2, RP11-282M24.1, RP11-88L20.1, LIPT1P1, AC090954.5, RPSAP68, RP11-534P19.1, RP11-501H19.2, AC136352.1, AP000403.3, C1QL1P1, RP11-344N17.11, C11orf40, RP11-179G8.1, PCNAP1, KRTAP25-1, RP11-402P6.2, NDUFS5P4, FATE1, AC005255.6, RP11-768G3.1, HIRAP1, RP11-16P20.2,
RP11-534I8.1, PIGPP4, TRIM60P15, MTND3P13, RP11-734C14.2, C16orf78, OR51L1, ZNF646P1, RP11-168P6.2, SNX18P5, RP11-344N17.9, LONRF2P2, ABHD17AP9, FNDC7, MAPRE1P3, FABP3P2, OR2AP1, CKS1BP5, RP11-447H19.2, HOXD13, CTD-2613O8.1, FMO10P, RP3-431A14.4, RP4-591B8.3, RP11-182E14.1,
RP11-1021O19.2, FTHL17, CICP13, MRPL40P1, IQCF4P, SAGE3P, KRT8P26, RP11-565J7.1, RP11-366M4.19, MARK2P13, OR11H2, ADCY10, KLK15, OR6C3, BTF3P14, XXBAC-BPG111L9.8, B3GALNT2P1, ABCB10P3, UQCRC2P1, CLCP2, SLC20A1P3, DBIP2, RP11-468N14.5, RPL32P35, PCBP2P3,
MED15P8, RP11-560G2.2, MAGEE2, RP11-399F4.1, HMGN1P13, MEP1B, RP11-696L21.2, SLC25A6P5, RP11-1042B17.2, ABCD1P2, RP11-325P15.1, GS1-304P7.2, RP11-309P22.1, CH17-184J24.1, RP11-959I15.1, PRR35, P2RY10BP, USP17L4, IFNA16, KRT125P, HNRNPA1P9, KCTD9P6, FAM8A6P, CENPL, RP11-126O22.9,
RP11-314A15.3, OR6B3, GFRA4, RP11-59D5__B.3, RP11-380I10.3, OR4K15, AC018880.1, OPN1MW3, FOLH1B, AC018892.9, KYNUP2, GUCY2F, RP11-365D23.4, RPL35P6, RP11-626K17.5, PPIAP17, ACTL9, OR4F7P, RP11-433P17.1, RNF152P1, VN2R3P, TUBB2B, FREY1, DCAF12L1, OR10G6,
CFL1P8, RP11-488L18.6, OR13A1, AP002414.1, TRIM64DP, OR2AG1, ZNF114P1, CEACAMP1, RP11-613E4.5, ZNF833P, RP11-667M19.5, SLC22A12, DNAJB8, RP11-38J22.2, TUBB4BP5, GAS2L1P1, FAM90A18, FAM90A19, RP11-390F10.3, AC092638.1, RP11-104H15.12, THEMIS3P, SLC34A1, PSKH2, RP11-326A19.2,
RP11-445P17.5, TMEM174, WBP1LP11, MAPK6P4, TMEM89, RP11-589N15.1, SPRR2B, HSD3BP2, USP17L24, USP17L25, USP17L26, OR52N3P, RPL5P27, ARL2BPP8, HELT, FTLP13, PCNPP2, NUTF2P7, RP11-684B2.5, AL022345.7, MTND4P27, RP11-529A4.15, GOLGA8EP, RP11-372K20.1, RPSAP34,
CTD-2014B16.1, OR2F2, OR11M1P, POM121L3P, OR14C36, DUX4L33, OR5B3, RP11-192B18.1, RPL19P18, RP5-1099C19.2, BRS3, RP3-336K20__B.2, ACNATP, MSX2, PRAMEF15, DLX5, FAM166AP6, CH507-254M2.5, CROCCP1, KRT28, PRAMEF22, PRAMEF34P, OR4L1, DUX4L34, CTC-499B15.1,
SUPT20HL2, FEM1AP2, OR10G4, CT47B1, KRTAP8-3P, GARIN3, RP11-325M4.2, OR2T12, RP13-147D17.1, EI24P3, OR51I2, OR2H2, GUCY2GP, RP5-998G20.1, MTND1P24, RP13-539F13.2, KRT18P54, RPL9P15, NXPE2P1, OTP, OR5BM1P, VCX, RP11-746P2.6, MTND5P35, CNTF,
SPATA31F2P, FKBP4P1, MTND2P40, RP4-669B10.6, RP11-288D15.1, OR5B19P, DUX4L28, UBL4B, VN1R13P, RP11-955H22.4, VN1R36P, KRTAP9-12P, SPO11, OR8A2P, FOXD4L4, STRCP1, RP1-20N18.10, OR6C1, EIF3LP3, RP11-331F4.4, FAM169A, OR8K5, RP11-536C10.21, RP11-380D15.2, CICP5
